Organism: Homo sapiens
Source: Enrichr library InterPro Domains 2019
Set type: genes whose proteins contain a domain or belong to a family
Resource: https://www.ebi.ac.uk/interpro/

Genes (15):
- ACHE (acetylcholinesterase (Yt blood group))
- BCHE (butyrylcholinesterase)
- CEL (carboxyl ester lipase)
- CES1 (carboxylesterase 1)
- CES1P1 (carboxylesterase 1 pseudogene 1)
- CES2 (carboxylesterase 2)
- CES3 (carboxylesterase 3)
- CES4A (carboxylesterase 4A)
- CES5A (carboxylesterase 5A)
- NLGN1 (neuroligin 1)
- NLGN2 (neuroligin 2)
- NLGN3 (neuroligin 3)
- NLGN4X (neuroligin 4 X-linked)
- NLGN4Y (neuroligin 4 Y-linked)
- TG (thyroglobulin)

Set: Carboxylesterase, type B
